chromosome passenger complex
Arabidopsis thaliana, Gene Ontology annotations

A eukaryotically conserved protein complex that localizes to kinetochores in early mitosis, the spindle mid-zone in anaphase B and to the telophase midbody. It has been proposed that the passenger complex coordinates various events based on its location to different structures during the course of mitosis. Complex members include the BIR-domain-containing protein Survivin, Aurora kinase, INCENP and Borealin.

Identifier: GO:0032133
Synonyms: chromosomal passenger complex; CPC complex
Parent terms: is a microtubule associated complex
Aspect: cellular component
Evidence codes: IBA biological aspect of ancestor; IDA direct assay

Genes annotated directly (5):
- AUR1 (ataurora1): part of, IBA
- AT3G02400 (SMAD/FHA domain-containing protein): part of, IDA PMID:36227914
- AUR3 (ataurora3): part of, IBA
- AT4G14490 (SMAD/FHA domain-containing protein): part of, IDA PMID:36227914
- AUR2 (ataurora2): part of, IBA
